Compound: INTERFERON ALFA-N1
Species: Homo sapiens
Database: DGIdb

Targets (4):
- IFNAR1 (interferon alpha and beta receptor subunit 1): TEND, TdgClinicalTrial
- IFNAR2 (interferon alpha and beta receptor subunit 2): TEND, TTD, TdgClinicalTrial
- IFNL3 (interferon lambda 3): PharmGKB
- IFNL4 (interferon lambda 4 (gene/pseudogene)): PharmGKB
